Organism: Homo sapiens
Source: ChEA3 tissue library, endocrine glands
Content: genes co-expressed with the factor in samples of this tissue

Co-expressed genes (300):
GSDMC, RAPSN, NCOA5, IFI27, RNFT1, CHRDL2, FBXO16, LIMD2, ESS2, TRIM31, PTPN6, MEAF6, TIMD4, RP11-58K22.2, SLC25A13, PRF1, RP11-718B12.1, RBMXP2, SFR1, GLYAT, SUMO2P3, OR1N2, CH17-8C20.4, RP11-428O23.1, HNRNPUP1,
AC011530.4, RP11-75L1.2, RPS11P1, RP11-157L3.11, SPAG11B, RP11-87C12.2, RP11-104C4.6, PRKD2, C11orf24, GPX1P2, PTPN5, AC011380.8, PITPNB, ADCY2, LGALS9, LGALS9C, HEPHL1, FXR2, CCDC74BP1, RP11-378G13.2, LGMNP1, BRMS1, AC092610.12, DNAJC17, PLAAT4,
SAMD9L, SPATA2P1, CDNF, NRDC, BRF2, MAN2B2, FABP3, DTNBP1, TMEM150B, CPLX4, MED15, RP11-669B18.1, RNF208, MYBBP1A, CRNKL1, CD6, AMER3, ABRACL, SPAG16, IFI30, NPM1P27, NICN1, UBAP1L, CHCHD2P9, CTD-2331H12.8,
NOS3, NOS2, TMEM256-PLSCR3, CTD-2290C23.1, RP11-542C16.2, CDC42P6, RP11-216N14.7, TCF21, AC009299.4, GGNBP2, CSTL1, NDP, RBM10, NPDC1, TMEM35A, PLSCR1, TBCB, RPL5P8, RNF222, RPL15P2, SCFD1, VHL, TRAF3IP2, SEM1, USP29,
TUFM, FOXO6, PSME2, NYAP2, RP1-217P22.2, RP11-613M10.9, SMC6, TAF10, UGT8, SPAG8, CTD-2568A17.1, CTRL, MATK, AIF1, SETD6, KMT5B, CCDC137, SFXN3, SLC7A13, NAA50, RP11-815N9.2, ATP5F1AP2, ACTR3B, PNLIPP1, NIPAL2,
SREK1, LRRC7, MANBAL, UBE2D2, PRMT7, NGDN, GP6, HPD, HNRNPDL, BMS1P17, CHIAP2, CRTAM, WDR81, GPX1P1, ANKRD16, PARVB, CHEK1, SH2D1B, PPWD1, RP11-15J10.8, GRAMD1A, GPR141, MIER3, ELP4, AC006335.11,
FRA10AC1, ZFYVE19, FAM221B, SCTR, CTD-2369P2.10, TUBD1, RPL37P2, MBIP, C1QA, EGFL7, CD33, ZNF74, PAIP1, SUPT20H, IFI16, MAGEA6, RBM26, ABHD3, DCDC1, MIER2, FBXO24, CGAS, KDM4D, LIPT1, RPL29P12,
KRI1, PGAP1, RPSAP36, OLA1, NIM1K, NLRP3, CLEC3A, GLUD2, BGLAP, APOBEC3H, ARPC1B, COA6, MISO1, PSME2P2, RP11-763B22.3, APOBEC3F, SHF, ZSCAN2, C8orf82, SGK3, ANAPC15, NAP1L3, TPTE2P6, CAVIN4, NT5C3AP1,
OR51E2, SNX20, HDDC2, RNASEH2B, ANKDD1B, GATM, ZBTB24, CTTN, FBXW9, TMEM52, AC004158.1, GSDMA, FAM153CP, ARHGEF15, NSMCE4A, TNFRSF25, AP1S1, PSKH1, DOT1L, NBPF11, GHITM, SH2D2A, SPATA9, NAP1L6P, DZANK1,
UQCRC2, TMEM59, NLRP12, EPAS1, MRPS35, OARD1, IGDCC3, ZNF790, C10orf90, STYK1, PSMB3, HSH2D, C9orf43, SIN3B, SAE1, SNX3, LOC102724594, DUSP23, CATSPER3, NBPF8, ZNF622, CD1D, ALOX12P2, TMEM176B, ASIP,
DBR1, PROC, IRX6, OGDH, AIMP1, CCDC47, CRHR2, MSL3, IFT81, AURKC, DHTKD1, HS3ST6, GRB2, TEDC1, ARPC4-TTLL3, MALSU1, ACTR6, CYP3A7-CYP3A51P, RP11-296A16.1, CTC-260E6.2, GIPR, CDV3, RP3-369A17.6, CTD-2026G22.1, WNT10A,
CIROZ, FAM86B3P, UQCRFS1P1, MMP27, SH2D4B, WDR38, GOLGA8K, RP11-190G13.4, PHF12, MASP2, TAS2R14, CANX, IL27RA, SEC14L5, DBX2, RINL, RP5-874C20.8, RASGEF1C, SRP72, TNNT1, CRYZ, CTD-2027I19.2, TSKS, HACD4, DTX2P1

Transcription factor: MBD4 (methyl-CpG binding domain 4, DNA glycosylase)
